Organism: Sus scrofa
Source: Gene Ontology annotations
Aspect: molecular function
Evidence codes: IEA electronic annotation

Genes annotated directly: enables, IEA (7):
SIRT4, SIRT3, SIRT1, SIRT2, SIRT7, SIRT6, SIRT5

GO term: NAD-dependent protein lysine deacetylase activity
Catalysis of the reaction: N(6)-acetyl-L-lysyl-[protein] + NAD+ + H2O = L-lysyl-[protein] + 2''-O-acetyl-ADP-D-ribose + nicotinamide. This reaction transfers an acetyl group from a protein to NAD, producing nicotinamide.
Identifier: GO:0034979
Synonyms: NAD(+)-dependent protein deacetylase
Parent terms: is a NAD-dependent protein lysine deacylase activity
Child terms with annotated genes: histone deacetylase activity, NAD-dependent (5); NAD-dependent protein lysine delactylase activity (1)
